Organism: Rattus norvegicus
Source: Alliance of Genome Resources disease annotations
Evidence codes: IEA electronic annotation

Associated genes (1):
- Apc (APC regulator of WNT signaling pathway): implicated via orthology, IEA based on APC (Hsa)

Disease: hereditary desmoid disease
A syndrome characterized by extraintestinal manifestation of familial adenomatous polyposis that has material basis in in some cases by extreme 3' mutation in APC on 5q22.2.
Identifier: DOID:0111349
Synonyms: desmoid tumor caused by somatic mutation; familial infiltrative fibromatosis; FIF
Parent terms: is a familial adenomatous polyposis; is a Abdominal Neoplasms; is a Aggressive Fibromatosis
